Gene set: beta-glycerophosphoric acid
Species: Homo sapiens
Database: Harmonizome dataset CTD Gene-Chemical Interactions
Link: http://ctdbase.org/detail.go?type=chem&acc=C031463
Set type: chemical
Association: gene-chemical associations by manual literature curation
Measurement: association by literature curation

Genes (7):
ALPL, BGLAP, CEBPA, ENPP1, SPARC, SPP1, SRC
